# MP:0002885 abnormal AMPA-mediated synaptic currents

Organism: Mus musculus
Source: Enrichr library MGI Mammalian Phenotype 2017
Set type: genes associated with a phenotype

Genes (10):
Dlg4, Gria4, Gria2, Cacng2, Cacng8, Grin2b, Arc, Stx1b, Akap5, Ppp1r9b
